Organism: Mus musculus
Source: Alliance of Genome Resources curated wild-type expression (part 1 of 2)
Aspect: anatomical structure
Further genes annotated only to more specific terms: 1288

Genes expressed here (918):
- 1700025G04Rik: (TS23, RNA in situ) PMID:21267068
- 2900026A02Rik: (TS23, RNA in situ) PMID:21267068
- 4930555G01Rik: (TS23, RNA in situ) PMID:21267068
- AA986860: (TS23, RNA in situ) PMID:21267068
- Abhd11 (abhydrolase domain containing 11): (TS23, RNA in situ) PMID:21267068
- Abhd17c: (TS23, RNA in situ) PMID:21267068
- Abr: (TS23, RNA in situ) PMID:21267068
- Acaca: (TS23, RNA in situ) PMID:21267068
- Acadl: (TS23, RNA in situ) PMID:21267068
- Acat2: (TS23, RNA in situ) PMID:21267068
- Aco2: (TS23, RNA in situ) PMID:21267068
- Acot1: (TS23, RNA in situ) PMID:21267068
- Acot13: (TS23, RNA in situ) PMID:21267068
- Acsl1: (TS23, RNA in situ) PMID:21267068
- Acsl4: (TS23, RNA in situ) PMID:21267068
- Acsl5: (TS23, RNA in situ) PMID:21267068
- Acsm3: (TS23, RNA in situ) PMID:21267068
- Acta2 (actin alpha 2, smooth muscle, aorta): (TS22, immunohistochemistry) PMID:39375515; (TS22, immunohistochemistry) PMID:16952347; 8 more
- Acvr1b: (TS23, RNA in situ) PMID:21267068; (TS20, RNA in situ) PMID:7577669
- Acvr2b: (TS23, RNA in situ) PMID:21267068
- Adamdec1: (TS23, RNA in situ) PMID:21267068
- Adamts8: (TS23, RNA in situ) PMID:21267068
- Adcyap1: (TS23, RNA in situ) PMID:21267068
- Adcyap1r1: (TS23, RNA in situ) PMID:21267068
- Adgre5: (TS23, RNA in situ) PMID:21267068
- Adgrg1: (TS23, RNA in situ) PMID:21267068
- Adi1: (TS23, RNA in situ) PMID:21267068
- Adk (adenosine kinase): (TS23, RNA in situ) PMID:21267068
- Adra2a (adrenergic receptor, alpha 2a): (TS19, RNA in situ) PMID:9415717; (TS21, RNA in situ) PMID:9415717
- Adss1: (TS15, RNA in situ) PMID:8798436
- Afap1l2: (TS23, RNA in situ) PMID:21267068
- Afm: (TS23, RNA in situ) PMID:21267068
- Afp: (TS23, RNA in situ) PMID:21267068
- Agpat5: (TS23, RNA in situ) PMID:21267068
- Agr2: (TS23, RNA in situ) PMID:21267068
- Ahcyl2: (TS23, RNA in situ) PMID:21267068
- Aimp1: (TS23, RNA in situ) PMID:11232242; (TS21, RNA in situ) PMID:11232242
- Ak2: (TS23, RNA in situ) PMID:21267068
- Ak4 (adenylate kinase 4): (TS23, RNA in situ) PMID:21267068
- Akr1c13: (TS23, RNA in situ) PMID:21267068
- Alb: (TS12, RT-PCR) PMID:20108349; (TS14, RT-PCR) PMID:20108349; 1 more
- Aldh1a2: (TS20, RNA in situ) PMID:9106168; (TS21, RNA in situ) PMID:9106168; 1 more
- Aldh1a3 (aldehyde dehydrogenase family 1, subfamily A3): (TS23, RNA in situ) PMID:21267068
- Aldh1b1: (TS23, RNA in situ) PMID:21267068
- Aldoart2 (aldolase 1 A, retrogene 2): (TS23, RNA in situ) PMID:21267068
- Aldob: (TS22, RNA in situ) PMID:17626619
- Alk: (TS20, RNA in situ) PMID:16458083; (TS22, RNA in situ) PMID:16458083; 1 more
- Ambp: (TS23, RNA in situ) PMID:21267068
- Amd1: (TS23, RNA in situ) PMID:21267068
- Amd2 (S-adenosylmethionine decarboxylase 2): (TS23, RNA in situ) PMID:21267068
- Angptl1: (TS23, RNA in situ) PMID:21267068
- Ano1: (TS23, RNA in situ) PMID:21267068
- Anpep: (TS23, RNA in situ) PMID:21267068
- Anxa11: (TS23, RNA in situ) PMID:21267068
- Anxa13: (TS23, RNA in situ) PMID:21267068
- Anxa4: (TS23, RNA in situ) PMID:21267068
- Ap1m2: (TS23, RNA in situ) PMID:21267068
- Apbb1: (TS23, RNA in situ) PMID:21267068
- Apex1: (TS23, RNA in situ) PMID:21267068
- Apln: (TS23, RNA in situ) PMID:21267068
- Apob: (TS23, RNA in situ) PMID:21267068
- Arhgap11a: (TS23, RNA in situ) PMID:21267068
- Arhgap12 (Rho GTPase activating protein 12): (TS23, RNA in situ) PMID:21267068
- Arhgap39: (TS23, RNA in situ) PMID:21267068
- Arrdc1: (TS23, RNA in situ) PMID:21267068
- Asb2: (TS23, RNA in situ) PMID:21267068
- Asb4: (TS23, RNA in situ) PMID:21267068
- Ascc1: (TS23, RNA in situ) PMID:21267068
- Asns: (TS23, RNA in situ) PMID:21267068
- Atcay: (TS23, RNA in situ) PMID:21267068
- Atoh1: (TS23, RNA in situ) PMID:21267068
- Atp11a: (TS23, RNA in situ) PMID:21267068
- Atp1b1 (ATPase, Na+/K+ transporting, beta 1 polypeptide): (TS23, RNA in situ) PMID:21267068
- Atp7b: (TS23, RNA in situ) PMID:21267068
- AU040320 (expressed sequence AU040320): (TS23, RNA in situ) PMID:21267068
- Axin2: (TS19, RT-PCR) PMID:19100728
- B4galnt1: (TS23, RNA in situ) PMID:21267068
- B4galnt2: (TS23, RNA in situ) PMID:21267068
- B4galt6: (TS23, RNA in situ) PMID:21267068
- Baiap2l1: (TS23, RNA in situ) PMID:21267068
- Barx1: (TS15, RT-PCR) PMID:22266179
- Bbs9: (TS23, RNA in situ) PMID:21267068
- BC002059: (TS23, RNA in situ) PMID:21267068
- BC061237: (TS23, RNA in situ) PMID:21267068
- Bdh1: (TS23, RNA in situ) PMID:21267068
- Bdp1: (TS23, RNA in situ) PMID:21267068
- Bex2: (TS23, RNA in situ) PMID:21267068
- Bex4: (TS23, RNA in situ) PMID:21267068
- Blnk: (TS23, RNA in situ) PMID:21267068
- Bltp2 (bridge-like lipid transfer protein family member 2): (TS23, RNA in situ) PMID:21267068
- Bmi1: (TS23, RNA in situ) PMID:21267068
- Bmp2: (TS14, RNA in situ) PMID:7605753
- Bmp3: (TS23, RNA in situ) PMID:21267068
- Bmp4: (TS19, RNA in situ) PMID:14697353; (TS19, RNA in situ) PMID:7589793; 2 more
- Bnip3 (BCL2/adenovirus E1B interacting protein 3): (TS23, RNA in situ) PMID:21267068
- Bri3bp: (TS23, RNA in situ) PMID:21267068
- Bspry: (TS23, RNA in situ) PMID:21267068
- Btf3: (TS23, RNA in situ) PMID:21267068
- Bub1: (TS23, RNA in situ) PMID:21267068
- Bub1b: (TS23, RNA in situ) PMID:21267068
- C130073F10Rik: (TS23, RNA in situ) PMID:21267068
- C1qbp: (TS23, RNA in situ) PMID:21267068
- C4bp: (TS23, RNA in situ) PMID:21267068
- Ca8: (TS23, RNA in situ) PMID:21267068
- Cacna1c: (TS22, immunohistochemistry) PMID:39375515; (TS20, immunohistochemistry) PMID:39375515; 2 more
- Cacna1d: (TS23, RNA in situ) PMID:21267068
- Cacng4: (TS23, RNA in situ) PMID:21267068
- Calb1: (TS23, RNA in situ) PMID:21267068
- Camk2b: (TS23, RNA in situ) PMID:21267068
- Card14 (caspase recruitment domain family, member 14): (TS23, RNA in situ) PMID:21267068
- Casp6: (TS23, RNA in situ) PMID:21267068
- Cblc: (TS23, RNA in situ) PMID:21267068
- Cbln2: (TS23, RNA in situ) PMID:21267068
- Ccdc198 (coiled-coil domain containing 198): (TS23, RNA in situ) PMID:21267068
- Ccn2 (cellular communication network factor 2): (TS23, RNA in situ) PMID:21267068; (TS22, immunohistochemistry) PMID:10595311
- Ccn4: (TS23, RNA in situ) PMID:21267068
- Cd34: (TS23, RNA in situ) PMID:21267068
- Cd9: (TS23, RNA in situ) PMID:21267068
- Cdc7: (TS23, RNA in situ) PMID:21267068
- Cdca7l (cell division cycle associated 7 like): (TS23, RNA in situ) PMID:21267068
- Cdcp1: (TS23, RNA in situ) PMID:21267068
- Cdh1: (TS23, RNA in situ) PMID:21267068; (TS21, immunohistochemistry) PMID:11376485; 2 more
- Cdh12: (TS23, RNA in situ) PMID:21267068
- Cdh17: (TS20, immunohistochemistry) PMID:11376485; (TS21, immunohistochemistry) PMID:11376485; 1 more
- Cdh2: (TS23, RNA in situ) PMID:21267068
- Cdx1: (TS21, immunohistochemistry) PMID:11040183; (TS22, immunohistochemistry) PMID:11040183
- Cdx2: (TS22, immunohistochemistry) PMID:11040183; (TS20, immunohistochemistry) PMID:8573715; 1 more
- Celf3: (TS23, RNA in situ) PMID:21267068
- Cep170b: (TS23, RNA in situ) PMID:21267068
- Cflar: (TS23, RNA in situ) PMID:21267068
- Chgb: (TS23, RNA in situ) PMID:21267068
- Chpt1: (TS23, RNA in situ) PMID:21267068
- Chrm2: (TS23, RNA in situ) PMID:21267068
- Chrna3: (TS23, RNA in situ) PMID:21267068
- Chrna5: (TS23, RNA in situ) PMID:21267068
- Chst15: (TS12, RNA in situ) PMID:17051481; (TS14, RNA in situ) PMID:17051481; 1 more
- Ckb: (TS23, RNA in situ) PMID:21267068
- Ckm: (TS23, RNA in situ) PMID:21267068
- Clca3a1: (TS21, RNA in situ) PMID:19210762
- Clca3a2: (TS23, RNA in situ) PMID:21267068
- Clca3b: (TS23, RNA in situ) PMID:21267068
- Cldn2 (claudin 2): (TS23, RNA in situ) PMID:21267068
- Cldn3: (TS23, RNA in situ) PMID:21267068
- Cldn4: (TS23, RNA in situ) PMID:21267068
- Cldn7: (TS23, RNA in situ) PMID:21267068
- Cldn8 (claudin 8): (TS23, RNA in situ) PMID:21267068
- Clec1a: (TS23, RNA in situ) PMID:21267068
- Clec2e: (TS23, RNA in situ) PMID:21267068
- Clec7a: (TS23, RNA in situ) PMID:21267068
- Clic5: (TS23, RNA in situ) PMID:21267068
- Clint1: (TS23, RNA in situ) PMID:21267068
- Clip2: (TS23, RNA in situ) PMID:21267068
- Clmn: (TS23, RNA in situ) PMID:21267068
- Clrn3: (TS23, RNA in situ) PMID:21267068
- Cluh: (TS23, RNA in situ) PMID:21267068
- Cmtm4: (TS23, RNA in situ) PMID:21267068
- Cmtm8: (TS23, RNA in situ) PMID:21267068
- Cnn1: (TS23, RNA in situ) PMID:21267068; (TS22, RNA in situ) PMID:8550594
- Cobl: (TS23, RNA in situ) PMID:21267068
- Cobll1: (TS23, RNA in situ) PMID:21267068
- Col14a1: (TS23, RNA in situ) PMID:21267068
- Col15a1: (TS23, RNA in situ) PMID:21267068
- Col2a1 (collagen, type II, alpha 1): (TS23, RNA in situ) PMID:21267068
- Col6a1: (TS23, immunohistochemistry) PMID:29196262; (TS19, immunohistochemistry) PMID:29196262
- Col6a4: (TS23, RNA in situ) PMID:21267068
- Colec12: (TS23, RNA in situ) PMID:21267068
- Coro2a: (TS23, RNA in situ) PMID:21267068
- Cotl1: (TS23, RNA in situ) PMID:21267068
- Coxfa4 (cytochrome c oxidase associated subunit FA4): (TS23, RNA in situ) PMID:21267068
- Cped1: (TS23, RNA in situ) PMID:21267068
- Cpm: (TS23, RNA in situ) PMID:21267068
- Cpn1: (TS13, RNA in situ) PMID:19896480
- Cps1 (carbamoyl-phosphate synthetase 1): (TS23, RNA in situ) PMID:21267068
- Cpt1a: (TS23, RNA in situ) PMID:21267068
- Cpt1c: (TS23, RNA in situ) PMID:21267068
- Crabp2 (cellular retinoic acid binding protein II): (TS15, RNA in situ) PMID:1333403
- Cradd: (TS20, knock-in reporter) PMID:15865046; (TS19, knock-in reporter) PMID:15865046
- Crispld2 (cysteine-rich secretory protein LCCL domain containing 2): (TS20, RNA in situ) PMID:17670908; (TS23, RNA in situ) PMID:21267068
- Crmp1: (TS23, RNA in situ) PMID:21267068
- Cryl1 (crystallin, lambda 1): (TS23, RNA in situ) PMID:21267068
- Csrp1: (TS23, RNA in situ) PMID:21267068
- Csrp2: (TS23, RNA in situ) PMID:21267068
- Ctbp2 (C-terminal binding protein 2): (TS23, RNA in situ) PMID:21267068
- Cthrc1: (TS23, RNA in situ) PMID:21267068
- Ctnna2: (TS23, RNA in situ) PMID:21267068
- Cttnbp2nl: (TS23, RNA in situ) PMID:21267068
- Ctxn1 (cortexin 1): (TS23, RNA in situ) PMID:21267068
- Cubn: (TS23, RNA in situ) PMID:21267068
- Cxadr: (TS23, RNA in situ) PMID:21267068
- Cxcl12: (TS20, RT-PCR) PMID:20829512
- Cxcr4: (TS20, immunohistochemistry) PMID:20829512; (TS20, RT-PCR) PMID:20829512
- Cxxc4: (TS23, RNA in situ) PMID:21267068
- Cyb5b: (TS23, RNA in situ) PMID:21267068
- Cyld: (TS23, RNA in situ) PMID:21267068
- Cyp2s1: (TS23, RNA in situ) PMID:21267068
- Daam1: (TS17, RNA in situ) PMID:15533824; (TS20, RNA in situ) PMID:15533824
- Daam2 (dishevelled associated activator of morphogenesis 2): (TS17, RNA in situ) PMID:15533824
- Dach1: (TS23, RNA in situ) PMID:21267068
- Dact1: (TS23, RNA in situ) PMID:21267068
- Dact2: (TS23, RNA in situ) PMID:21267068
- Dag1: (TS15, immunohistochemistry) PMID:17676646
- Dbr1 (debranching RNA lariats 1): (TS23, RNA in situ) PMID:21267068
- Dcaf17: (TS23, RNA in situ) PMID:21267068
- Dcn: (TS24, RNA in situ) PMID:7961765
- Dcps: (TS23, RNA in situ) PMID:21267068
- Dctd: (TS23, RNA in situ) PMID:21267068
- Dcx: (TS23, RNA in situ) PMID:21267068
- Ddr2: (TS23, RNA in situ) PMID:21267068
- Des (desmin): (TS24, immunohistochemistry) PMID:10090150; (TS20, immunohistochemistry) PMID:10090150
- Dgkq: (TS19, immunohistochemistry) PMID:24079595
- Dgkz: (TS23, RNA in situ) PMID:21267068
- Dhcr24: (TS23, RNA in situ) PMID:21267068
- Dhx9: (TS23, RNA in situ) PMID:21267068
- Dll1: (TS23, knock-in reporter) PMID:10473134; (TS23, RNA in situ) PMID:21267068
- Dlx1 (distal-less homeobox 1): (TS23, RNA in situ) PMID:21267068
- Dmbt1: (TS15, knock-in reporter) PMID:15452149
- Dnajc22 (DnaJ heat shock protein family (Hsp40) member C22): (TS23, RNA in situ) PMID:21267068
- Dnajc6: (TS23, RNA in situ) PMID:21267068
- Dner: (TS23, RNA in situ) PMID:21267068
- Dpp4: (TS23, RNA in situ) PMID:21267068
- Dpy30: (TS23, RNA in situ) PMID:21267068
- Dpysl3: (TS23, RNA in situ) PMID:21267068
- Dsc2: (TS23, RNA in situ) PMID:21267068
- Dsg2 (desmoglein 2): (TS23, RNA in situ) PMID:21267068
- Dsp: (TS14, RNA in situ) PMID:17576135; (TS23, RNA in situ) PMID:21267068; 1 more
- Dstn: (TS23, RNA in situ) PMID:21267068
- Dtna: (TS17, immunohistochemistry) PMID:15261837; (TS23, immunohistochemistry) PMID:15261837; 3 more
- Dtx2: (TS23, RNA in situ) PMID:21267068
- Dusp6: (TS23, RNA in situ) PMID:21267068
- Edn1: (TS23, RNA in situ) PMID:21267068
- Ednrb: (TS23, RNA in situ) PMID:21267068
- Eem1: (TS14, immunohistochemistry) PMID:10822273
- Efnb1: (TS23, RNA in situ) PMID:21267068
- Ehbp1l1: (TS23, RNA in situ) PMID:21267068
- Elavl2: (TS23, RNA in situ) PMID:21267068
- Elf1: (TS23, RNA in situ) PMID:21267068
- Elf3 (E74-like factor 3): (TS23, RNA in situ) PMID:21267068
- Elf4: (TS23, RNA in situ) PMID:21267068
- Elmo3: (TS23, RNA in situ) PMID:21267068
- Eloc: (TS23, RNA in situ) PMID:21267068
- Emilin3: (TS22, RNA in situ) PMID:22334695; (TS19, RNA in situ) PMID:22334695; 1 more
- Emp2: (TS23, RNA in situ) PMID:21267068
- Eno2 (enolase 2, gamma neuronal): (TS26, immunohistochemistry) PMID:10090150; (TS25, immunohistochemistry) PMID:10090150
- Epb41l1: (TS23, RNA in situ) PMID:21267068
- Epb41l4a: (TS23, RNA in situ) PMID:21267068
- Epb41l4b: (TS23, RNA in situ) PMID:21267068
- Epcam: (TS23, RNA in situ) PMID:21267068; (TS15, RT-PCR) PMID:22266179
- Epor: (TS12, immunohistochemistry)
- Eppk1: (TS23, RNA in situ) PMID:21267068
- Eps8: (TS23, RNA in situ) PMID:21267068
- Eps8l2: (TS23, RNA in situ) PMID:21267068
- Erbb2: (TS23, RNA in situ) PMID:21267068
- Erbb3 (erb-b2 receptor tyrosine kinase 3): (TS23, RNA in situ) PMID:21267068; (TS21, RNA in situ) PMID:12417529
- Erc2: (TS23, RNA in situ) PMID:21267068
- Erg: (TS23, RNA in situ) PMID:21267068
- Esr1: (TS17, RNA in situ) PMID:10330493
- Esrp2: (TS23, RNA in situ) PMID:21267068
- Eva1b: (TS23, RNA in situ) PMID:21267068
- Exo1: (TS23, RNA in situ) PMID:21267068
- Ext1: (TS23, RNA in situ) PMID:21267068
- Ezr: (TS23, RNA in situ) PMID:21267068
- F11r: (TS23, RNA in situ) PMID:21267068
- F3: (TS23, RNA in situ) PMID:21267068
- F8a: (TS23, RNA in situ) PMID:21267068
- Faah: (TS23, RNA in situ) PMID:21267068
- Fabp4: (TS23, RNA in situ) PMID:21267068
- Fam184b: (TS23, RNA in situ) PMID:21267068
- Fam234a (family with sequence similarity 234, member A): (TS23, RNA in situ) PMID:21267068
- Farsb: (TS23, RNA in situ) PMID:21267068
- Fasn: (TS23, RNA in situ) PMID:21267068
- Fastkd2: (TS23, RNA in situ) PMID:21267068
- Fbln1: (TS23, RNA in situ) PMID:21267068
- Fbln2 (fibulin 2): (TS23, RNA in situ) PMID:21267068
- Fbxl22: (TS23, RNA in situ) PMID:21267068
- Fdft1: (TS23, RNA in situ) PMID:21267068
- Fdps: (TS23, RNA in situ) PMID:21267068
- Fermt1: (TS23, RNA in situ) PMID:21267068
- Fermt2: (TS23, RNA in situ) PMID:21267068
- Fgf10: (TS17, RNA in situ) PMID:14697353; (TS20, RNA in situ) PMID:14697353
- Fgf9 (fibroblast growth factor 9): (TS20, RNA in situ) PMID:16308329
- Fgfbp1: (TS23, RNA in situ) PMID:21267068
- Fgfr2: (TS20, RNA in situ) PMID:14697353
- Fgfr4: (TS23, RNA in situ) PMID:21267068
- Fgfrl1: (TS23, RNA in situ) PMID:21267068
- Fhod1 (formin homology 2 domain containing 1): (TS23, RNA in situ) PMID:21267068
- Fhod3: (TS23, RNA in situ) PMID:21267068
- Firre: (TS23, RNA in situ) PMID:21267068
- Flnb (filamin, beta): (TS23, RNA in situ) PMID:21267068
- Fn1: (TS19, immunohistochemistry) PMID:29196262; (TS23, immunohistochemistry) PMID:29196262
- Folr1: (TS23, RNA in situ) PMID:21267068
- Fosl2: (TS23, RNA in situ) PMID:21267068
- Foxa1: (TS21, RNA in situ) PMID:8187630; (TS20, RNA in situ) PMID:8187630; 6 more
- Foxa2: (TS20, RNA in situ) PMID:8187630; (TS23, RNA in situ) PMID:8187630; 8 more
- Foxa3: (TS23, RNA in situ) PMID:8187630; (TS22, RNA in situ) PMID:8187630; 6 more
- Foxf1: (TS17, RNA in situ) PMID:11493558; (TS23, RNA in situ) PMID:21267068; 1 more
- Foxf2: (TS23, RNA in situ) PMID:21267068
- Foxo3: (TS23, RNA in situ) PMID:21267068
- Foxp2: (TS23, RNA in situ) PMID:21267068
- Fras1: (TS23, RNA in situ) PMID:21267068
- Frk: (TS23, RNA in situ) PMID:21267068
- Frmd5: (TS23, RNA in situ) PMID:21267068
- Frs2: (TS19, RNA in situ) PMID:15094036
- Fxyd3: (TS23, RNA in situ) PMID:21267068
- Fzd1: (TS23, RNA in situ) PMID:21267068
- Fzd7: (TS15, RT-PCR) PMID:22266179
- Gabbr1: (TS23, RNA in situ) PMID:21267068
- Gad2: (TS20, RNA in situ) PMID:10931484
- Gal (galanin and GMAP prepropeptide): (TS21, immunohistochemistry) PMID:19263439
- Galnt12: (TS23, RNA in situ) PMID:21267068
- Galnt18: (TS23, RNA in situ) PMID:21267068
- Galnt7: (TS23, RNA in situ) PMID:21267068
- Gap43 (growth associated protein 43): (TS23, RNA in situ) PMID:21267068
- Gask1b: (TS22, RNA in situ) PMID:18956345; (TS15, RNA in situ) PMID:18956345
- Gata4: (TS15, RNA in situ) PMID:8660897; (TS23, RNA in situ) PMID:21267068; 2 more
- Gata6: (TS23, RNA in situ) PMID:21267068; (TS15, RNA in situ) PMID:8660897; 1 more
- Gbp10: (TS23, RNA in situ) PMID:21267068
- Gbp6: (TS23, RNA in situ) PMID:21267068
- Gcat: (TS23, RNA in situ) PMID:21267068
- Gclc (glutamate-cysteine ligase, catalytic subunit): (TS23, RNA in situ) PMID:21267068; (TS24, immunohistochemistry) PMID:11933164
- Gde1: (TS23, RNA in situ) PMID:21267068
- Gdpd1: (TS23, RNA in situ) PMID:21267068
- Get1: (TS23, RNA in situ) PMID:21267068
- Gfap: (TS20, immunohistochemistry) PMID:22215812
- Gfra1: (TS20, RT-PCR) PMID:38581949; (TS20, immunohistochemistry) PMID:38581949; 6 more
- Gfra2: (TS23, immunohistochemistry) PMID:38581949; (TS20, immunohistochemistry) PMID:38581949
- Gipc2: (TS23, RNA in situ) PMID:21267068
- Gli1: (TS23, RNA in situ) PMID:21267068
- Glp2r: (TS23, RNA in situ) PMID:21267068
- Gm16434: (TS23, RNA in situ) PMID:21267068
- Gm3099: (TS23, RNA in situ) PMID:21267068
- Gm5648: (TS23, RNA in situ) PMID:21267068
- Gm6676: (TS23, RNA in situ) PMID:21267068
- Gmds: (TS23, RNA in situ) PMID:21267068
- Gna14: (TS23, RNA in situ) PMID:21267068
- Gnao1: (TS23, RNA in situ) PMID:21267068
- Gng3: (TS23, RNA in situ) PMID:21267068
- Gnl3: (TS23, RNA in situ) PMID:21267068
- Gpa33: (TS23, immunohistochemistry) PMID:11044613
- Gpc1: (TS23, RNA in situ) PMID:21267068
- Gpc4: (TS23, RNA in situ) PMID:21267068
- Gphr: (TS23, RNA in situ) PMID:21267068
- Gpr162: (TS23, RNA in situ) PMID:21267068
- Gpr173: (TS23, RNA in situ) PMID:21267068
- Gpr35: (TS23, RNA in situ) PMID:21267068
- Gprc5a: (TS23, RNA in situ) PMID:21267068
- Gpx2: (TS23, RNA in situ) PMID:21267068
- Gpx3: (TS23, RNA in situ) PMID:21267068
- Gpx7: (TS23, RNA in situ) PMID:21267068
- Grb7: (TS23, RNA in situ) PMID:21267068
- Greb1: (TS23, RNA in situ) PMID:21267068
- Grhl2: (TS23, RNA in situ) PMID:21267068; (TS23, RNA in situ) PMID:16831572; 2 more
- Grik2: (TS23, RNA in situ) PMID:21267068
- Grpel1: (TS23, RNA in situ) PMID:21267068
- Grtp1: (TS23, RNA in situ) PMID:21267068
- Gsdmd (gasdermin D): (TS23, RNA in situ) PMID:21267068
- Gsr: (TS23, RNA in situ) PMID:21267068
- Gstm1: (TS23, RNA in situ) PMID:21267068
- Gsto1: (TS23, RNA in situ) PMID:21267068
- Gstt3: (TS23, RNA in situ) PMID:21267068
- Gtf2h2: (TS23, RNA in situ) PMID:21267068
- Gtf2ird1: (TS17, knock-in reporter) PMID:17239664
- Gucy1a1: (TS23, RNA in situ) PMID:21267068
- Gucy1b1: (TS23, RNA in situ) PMID:21267068
- Gucy2c: (TS23, RNA in situ) PMID:21267068
- H1f10: (TS23, RNA in situ) PMID:21267068
- H2-T10: (TS23, RNA in situ) PMID:21267068
- H2-T13 (histocompatibility 2, T region locus 13): (TS23, RNA in situ) PMID:21267068
- H2-T22: (TS23, RNA in situ) PMID:21267068
- Habp2: (TS23, RNA in situ) PMID:21267068
- Hadh: (TS23, RNA in situ) PMID:21267068
- Hand1: (TS22, knock-in reporter) PMID:20882677; (TS19, RNA in situ) PMID:7649392
- Hand2: (TS23, RNA in situ) PMID:21267068
- Hap1: (TS23, RNA in situ) PMID:21267068
- Hes1: (TS23, RNA in situ) PMID:21267068
- Hhip: (TS23, RNA in situ) PMID:21267068
- Hip1r: (TS23, RNA in situ) PMID:21267068
- Hkdc1: (TS23, RNA in situ) PMID:21267068
- Hlx: (TS17, RNA in situ) PMID:24764455
- Hmcn2: (TS23, RNA in situ) PMID:21267068
- Hmg20a: (TS23, RNA in situ) PMID:21267068
- Hmga1: (TS23, RNA in situ) PMID:21267068
- Hmga1b: (TS23, RNA in situ) PMID:21267068
- Hmga2: (TS23, RNA in situ) PMID:21267068
- Hnf1b: (TS23, RNA in situ) PMID:21267068
- Hnf4a: (TS15, RNA in situ) PMID:8052626; (TS21, RNA in situ) PMID:8052626; 1 more
- Hnf4g: (TS23, RNA in situ) PMID:21267068
- Hook2: (TS23, RNA in situ) PMID:21267068
- Hopx (HOP homeobox): (TS23, RNA in situ) PMID:21267068
- Hoxa2: (TS23, RNA in situ) PMID:21267068
- Hoxa5: (TS25, RNA in situ) PMID:10564089; (TS23, RNA in situ) PMID:21267068
- Hoxb2: (TS15, RNA in situ) PMID:8703472
- Hoxb3 (homeobox B3): (TS23, RNA in situ) PMID:21267068
- Hoxb4: (TS15, RNA in situ) PMID:8703472; (TS23, RNA in situ) PMID:21267068
- Hoxb5 (homeobox B5): (TS15, RNA in situ) PMID:8703472
- Hoxd10: (TS26, RNA in situ) PMID:9733096; (TS23, RNA in situ) PMID:21267068
- Hoxd11: (TS26, RNA in situ) PMID:9733096
- Hoxd3: (TS23, RNA in situ) PMID:21267068
- Hoxd9: (TS23, RNA in situ) PMID:21267068
- Hpn: (TS23, RNA in situ) PMID:21267068
- Hprt1: (TS23, RNA in situ) PMID:21267068
- Hps4: (TS23, RNA in situ) PMID:21267068
- Hs6st1: (TS23, RNA in situ) PMID:21267068
- Hsd17b2: (TS23, RNA in situ) PMID:21267068
- Hsp90aa1: (TS23, RNA in situ) PMID:21267068
- Hspa4l: (TS23, RNA in situ) PMID:21267068
- Iars1: (TS23, RNA in situ) PMID:21267068
- Ide: (TS23, RNA in situ) PMID:21267068
- Idh3a: (TS23, RNA in situ) PMID:21267068
- Idi1: (TS23, RNA in situ) PMID:21267068
- Ier5l: (TS23, RNA in situ) PMID:21267068
- Ifi30: (TS23, RNA in situ) PMID:21267068
- Ifitm1: (TS23, RNA in situ) PMID:21267068
- Ifngr1: (TS23, RNA in situ) PMID:21267068
- Ifnlr1: (TS23, RNA in situ) PMID:21267068
- Igsf5: (TS23, RNA in situ) PMID:21267068
- Igsf9: (TS23, RNA in situ) PMID:21267068
- Ihh: (TS19, RNA in situ) PMID:7589793; (TS23, RNA in situ) PMID:21267068
- Il13ra1: (TS23, RNA in situ) PMID:21267068
- Il33: (TS23, RNA in situ) PMID:21267068
- Immt: (TS23, RNA in situ) PMID:21267068
- Ina: (TS23, RNA in situ) PMID:21267068
- Inava: (TS23, RNA in situ) PMID:21267068
- Insig1: (TS23, RNA in situ) PMID:21267068
- Ints15: (TS23, RNA in situ) PMID:21267068
- Iqgap1: (TS23, RNA in situ) PMID:21267068
- Iqgap2 (IQ motif containing GTPase activating protein 2): (TS23, RNA in situ) PMID:21267068
- Irag1: (TS23, RNA in situ) PMID:21267068
- Irf1 (interferon regulatory factor 1): (TS23, RNA in situ) PMID:21267068
- Irf6: (TS23, RNA in situ) PMID:21267068
- Isx: (TS23, RNA in situ) PMID:21267068
- Itga5: (TS23, RNA in situ) PMID:21267068
- Itga8: (TS23, RNA in situ) PMID:21267068
- Itgav: (TS23, RNA in situ) PMID:21267068
- Itgb1: (TS23, RNA in situ) PMID:21267068
- Itgb3: (TS23, RNA in situ) PMID:21267068
- Itgb6: (TS23, RNA in situ) PMID:21267068
- Itpk1: (TS23, RNA in situ) PMID:21267068
- Ivns1abp: (TS23, RNA in situ) PMID:21267068
- Jup: (TS23, RNA in situ) PMID:21267068
- Kcna5: (TS23, RNA in situ) PMID:21267068
- Kcne3 (potassium voltage-gated channel, Isk-related subfamily, gene 3): (TS23, RNA in situ) PMID:21267068
- Kcnk1: (TS23, RNA in situ) PMID:21267068
- Kcnq3: (TS23, RNA in situ) PMID:21267068
- Kctd10: (TS23, RNA in situ) PMID:21267068
- Kdelr3 (KDEL (Lys-Asp-Glu-Leu) endoplasmic reticulum protein retention receptor 3): (TS23, RNA in situ) PMID:21267068
- Kdf1: (TS23, RNA in situ) PMID:21267068
- Kif1c (kinesin family member 1C): (TS23, RNA in situ) PMID:21267068
- Kif2c (kinesin family member 2C): (TS23, RNA in situ) PMID:21267068
- Kif3c: (TS23, RNA in situ) PMID:21267068
- Kin: (TS20, immunohistochemistry) PMID:2493134

Structure: midgut
Identifier: EMAPA:16255
Parent terms: part of gut
Child terms with annotated genes: midgut mesenchyme (41); midgut endoderm (13); midgut epithelium (81); midgut vascular element (7); midgut mesentery (15); midgut loop (95); midgut derived duodenum (27); jejunum (772); midgut mucosa (81); midgut muscularis (1); ileum (1173); cecum (859)
